WDR82 (Homo sapiens): relations recorded in MSigDB transcription factor motif sets

WDR82 has its expression controlled by ESRRA; FOXA1; GATA1; HNF4A; HOXA9; IRF1; IRF8; MAF; MECOM; MEIS1; MYB; POU3F1; TCF3; TP53; ZIC2.